Organism: Homo sapiens
Source: DSigDB
Evidence: approved drug, ChEMBL activity

Targets (1):
- NPSR1 (neuropeptide S receptor 1): Potency 12589.3 nM

Compound: isradipine
